# negative regulation of hemoglobin biosynthetic process

Organism: Sus scrofa
Source: Gene Ontology annotations
Aspect: biological process
Evidence codes: IEA electronic annotation

Any process that stops, prevents, or reduces the frequency, rate or extent of the chemical reactions and pathways resulting in the formation of hemoglobin, an oxygen carrying, conjugated protein containing four heme groups and globin.

Genes annotated directly (1):
- EIF2AK1 (eukaryotic translation initiation factor 2 alpha kinase 1): involved in, IEA

Identifier: GO:0046986
Synonyms: down regulation of hemoglobin biosynthetic process; down-regulation of hemoglobin biosynthetic process; downregulation of hemoglobin biosynthetic process; negative regulation of haemoglobin biosynthesis; negative regulation of haemoglobin biosynthetic process; negative regulation of hemoglobin anabolism
Parent terms: is a negative regulation of macromolecule biosynthetic process; is a regulation of hemoglobin biosynthetic process; is a negative regulation of protein metabolic process
Regulates: negatively regulates hemoglobin biosynthetic process
